Relations of Saccharomyces cerevisiae CDC37 in curated interaction databases, through Pathway Commons

CDC37 interacts with ATG12 (BioGRID) [PMID 24452458]; CDC10 (IntAct/BioGRID) [PMID 16554755]; CDC23 (BioGRID) [PMID 17634282]; CDC7 (IntAct/BioGRID) [PMID 12111552]; MCM6 (BioGRID) [PMID 15633294]; NAB2 (BioGRID) [PMID 19840948]; PPT1 (BioGRID) [PMID 18922470]; RPL10 (IntAct) [PMID 16429126]; RPL27A (IntAct) [PMID 16429126]; RPL28 (IntAct) [PMID 16429126]; RPS13 (IntAct) [PMID 16429126]; SCD5 (BioGRID) [PMID 24452458]; SSA1 (IntAct/BioGRID) [PMID 19536198]; STP1 (IntAct/BioGRID) [PMID 16554755]; TAF1 (BioGRID) [PMID 24452458].